Organism: Rattus norvegicus
Source: Gene Ontology annotations
Aspect: biological process
Further genes annotated only to more specific terms: 697
Evidence codes: IBA biological aspect of ancestor; IEA electronic annotation; ISO sequence orthology; ISS sequence or structural similarity

Genes annotated directly (22):
- Prpf4b (pre-mRNA processing factor 4B): involved in, ISS; ISO
- Clns1a (chloride nucleotide-sensitive channel 1A): involved in, IEA; ISS; IBA; ISO
- LOC120100604 (small nuclear ribonucleoprotein G-like): involved in, IEA
- Prmt7 (protein arginine methyltransferase 7): involved in, ISS; IEA; ISO
- Gemin7l1 (gem (nuclear organelle) associated protein 7-like 1): involved in, IBA
- Gemin5 (gem (nuclear organelle) associated protein 5): involved in, IBA; IEA; ISO
- Gemin2 (gem (nuclear organelle) associated protein 2): involved in, IEA; ISS; IBA; ISO
- Strap (serine/threonine kinase receptor associated protein): involved in, ISS; IBA; IEA; ISO
- LOC120098617 (small nuclear ribonucleoprotein E-like): involved in, IBA; IEA
- LOC120099250 (U1 small nuclear ribonucleoprotein C-like): involved in, IEA
- Gemin7 (gem (nuclear organelle) associated protein 7): involved in, ISO
- Tdrd6 (tudor domain containing 6): involved in, ISO
- Gemin6 (gem (nuclear organelle) associated protein 6): involved in, IBA; IEA; ISO
- ENSRNOG00000063412: involved in, IBA; IEA
- Smn1 (survival of motor neuron 1, telomeric): involved in, ISS; IBA; ISO
- Sart3 (spliceosome associated factor 3, U4/U6 recycling protein): involved in, ISO
- Tssc4 (tumor suppressing subtransferable candidate 4): involved in, ISS; ISO
- ENSRNOG00000068876: involved in, IEA; IBA
- Snrpd3l1 (small nuclear ribonucleoprotein D3 polypeptide like 1): involved in, IEA; IBA
- Ddx20 (DEAD-box helicase 20): involved in, IBA; IEA; ISO
- Snrpd2 (small nuclear ribonucleoprotein D2 polypeptide): involved in, IBA; ISO
- Snrpb (small nuclear ribonucleoprotein polypeptides B and B1): involved in, ISS; IEA; ISO

Genes annotated directly: involved in, IEA; ISO (11):
- Snrpg (small nuclear ribonucleoprotein polypeptide G)
- Snrpd3 (small nuclear ribonucleoprotein D3 polypeptide)
- Gemin8 (gem (nuclear organelle) associated protein 8)
- Snrpc (small nuclear ribonucleoprotein polypeptide C)
- Snrpd1 (small nuclear ribonucleoprotein D1 polypeptide)
- Snrpf (small nuclear ribonucleoprotein polypeptide F)
- Snrpgl1 (small nuclear ribonucleoprotein polypeptide G like 1)
- Snrpe (small nuclear ribonucleoprotein polypeptide E)
- Prmt5 (protein arginine methyltransferase 5)
- Gemin4 (gem (nuclear organelle) associated protein 4)
- Snrpepl2 (small nuclear ribonucleoprotein polypeptide E like 2)

Shown not to apply (1):
- Sart3 : involved in, ISO

GO term: spliceosomal snRNP assembly
The aggregation, arrangement and bonding together of one or more snRNA and multiple protein components to form a ribonucleoprotein complex that is involved in formation of the spliceosome.
Identifier: GO:0000387
Parent terms: is a protein-RNA complex assembly; part of mRNA splicing, via spliceosome
Child terms with annotated genes: spliceosomal tri-snRNP complex assembly (700)
